Organism: Homo sapiens
Source: Enrichr library Rummagene signatures
Set type: gene sets mined from supplementary tables of open-access papers
Resource: https://rummagene.com/

Labelled down (471):
SLAMF1, RTP4, TIA1, PWWP2A, RECK, LIN52, BRD3OS, TBC1D24, NUDT7, TRIM56, LYRM7, PRRT3, HNRNPR, ORC2, ARL6, LCLAT1, OPTN, ADRB2, DYRK4, CEP78, HERC4, GABBR1, TET1, CCNG2, TRIM27,
TADA2A, FANCF, MSS51, TMEM200A, EEF1AKMT3, ATPAF1, ZNF382, SOX13, GEMIN5, ST6GAL1, AGFG2, MRPS30, LIMA1, TRAF3IP3, ZNF852, TP53RK, PCMT1, HIGD1A, CD200R1L, GTF2H5, SP4, PRDM2, DPY30, TMOD2, CYP2E1,
ATAD1, FAM217B, NHSL2, WDCP, RIGI, FBXL4, ZSCAN12, KDSR, RNASEH2B, PREPL, DRC9, SYNRG, IRAK2, RORC, FAM220A, HPF1, LRIG2, ATG4C, ACADSB, LTB, VKORC1L1, CAMTA1, DFFA, GIMAP6, CREBL2,
TYSND1, ABCD2, KLHL6, ACSL6, CBLL1, SCYL3, ME1, LSM11, ZMYM6, RPL31, CEPT1, TMEM273, ZBTB3, SLAMF7, SOAT1, AGPAT5, KBTBD3, TIPE2, UBE2L5, UQCC1, GZMA, ZNF652, PTGR3, IRF2, DNASE1,
BCL2, ODF2L, CEP104, PTGDR, INIP, GTF2E1, RNASEL, ACKR3, RSPH3, AQR, PYGO2, GBP2, ASF1A, VPS45, THNSL1, SIRPG, ST8SIA1, ARMC1, THEMIS, GPR82, HPCAL4, APOBEC3H, PRKACB, TMEM107, NIF3L1,
SRSF1, IGIP, LPAR5, KBTBD7, TSPAN5, CCDC127, DIPK1A, ZNF623, LPAR3, ICAM2, TRIM68, CLOCK, TBL2, IKBIP, INPP4A, GIN1, BCDIN3D, PIN4, ZNF420, ZNF277, ZSCAN2, PAK3, OMA1, CCR2, CBLL2,
TRIP11, RNF14, EMSY, C1GALT1C1, COPB2, HSD17B4, ST8SIA4, DUSP7, ZNF235, ARV1, TMEM60, ZNF780B, AKT3, PLA2G12A, LAMA2, NAA25, CHD6, NAPEPLD, SSPN, ZNF267, ARFIP1, ZNF148, SMARCAD1, MICOS10, PAQR8,
MRPL47, HOPX, PARP11, PRSS35, IFT38, NMT2, ADAM12, GATAD2B, DSEL, NSG1, NDUFA8, ZNF2, UST, MDM2, TBC1D31, IL16, THAP2, KLHL7, MRPL42, IKZF1, APOBEC3B, SETX, TRNT1, ST3GAL5, LBH,
BPNT1, CISH, SEC23IP, IL24, GPANK1, CLPX, ZNF397, VPS41, BMPR1A, TSEN2, NUP42, RBL1, APOBEC3G, LY9, THYN1, ZBTB44, IKZF3, PLA2G2C, USP9X, TPBG, ELP2, NOG, DCAF7, KLHL36, POLR1B,
ELOVL4, COLQ, OSGEPL1, ZNF836, GMEB1, VPS37A, PTPN4, GIMAP7, ITCH, UMPS, PTPN13, G3BP1, GIMAP4, TMEM169, ALDH5A1, SLC7A6OS, PITPNC1, AMIGO1, GTF2H1, SLC6A16, CASP8AP2, UBE2L3, IL27RA, FBLN5, ZFAND4,
FAM220BP, MLLT10, NDUFAF7, ANKRD46, GLS, TMPRSS3, ZFX, CD200R1, FAM171A1, DRC2, POU6F1, DPP8, DLG3, ZNF786, ACAA2, PHAX, NFYB, PURA, RUNX2, FRA10AC1, GIMAP8, CHIC1, TDRKH, TMEM63A, MBLAC2,
MRPS31, TOMM5, IFT54, PRPSAP2, ZNF780A, NIPAL3, SOS1, KLRG1, PGM2L1, ICMT, KIAA0040, VSIG1, ZHX2, CLIC5, PDE7A, SBK1, GCSAM, TMEM68, SPOP, ZNF189, GEMIN8, SIRPB1, GDPD3, DCLRE1C, TGFBR1,
KMT5B, RAD54B, PTCH1, MARS2, NCALD, TRIM13, NT5E, CR2, CRTAM, ZC3H14, BCL2L13, NCR3, NUP43, RLN2, APOBEC3F, RLN1, SLC30A4, MID1, SLC3A1, OAS2, GZMK, EPPK1, GMPS, ZKSCAN3, PRR5L,
HSD11B1, RBM6, CHM, RPAP2, FZD7, MCTS1, NBDY, DENND2D, FUNDC1, PRMT2, SAMD3, ITGA4, SFXN2, MEST, ANKEF1, NUDCD3, CRLS1, TRMT13, DAB1, POLH, COX11, TTC16, ZKSCAN7, RIPOR2, BET1,
ZNF585B, ISM1, SERPINI1, DFFB, SPON1, CNIH4, TOB2, CBR4, VPS72, SHQ1, CETN3, ZNF202, CLEC2D, EPG5, CYB5A, NTPCR, TTC39B, EOMES, TYW2, SLC35B3, METTL13, GBP1, RNF144A, GEMIN6, AMIGO2,
EFCAB7, PTPN9, TRNAU1AP, ARL10, GIMAP1, MDFIC, ERCC6L2, TMEM204, AGO3, RBM12B, ZKSCAN4, GPALPP1, ATP10A, SEC62, EXOSC3, PBRM1, DET1, CCR5, ZBTB37, MINPP1, APPBP2, ZNF260, B3GALT2, POLR3A, CSTF3,
VPS33A, RAB22A, NRIP1, HMG20A, PPP4R3B, SNAPC5, ZNF248, CBX5, YME1L1, SMYD4, MED8, ZCCHC7, CIRBP, MCM9, SLFN5, MRPL35, MGAT2, MESD, CFH, NEFL, COG6, PZP, PDSS2, EIF4E, PRAG1,
LEO1, BTLA, CNPY4, KCTD15, ABHD18, METTL14, PSMA5, ZNF585A, BBS9, ATP2B4, NFATC3, ZNF880, SATB1, TAMM41, UBASH3A, CA5B, COA3, SDR16C5, IL23R, ZFP3, INTS7, GLG1, TRMT1L, ERGIC2, ZNF606,
GBP3, NHLRC2, SLAIN2, CD2, ABCB1, DOCK9, PATJ, ETNK1, STN1, ZNF841, ZFP82, APOBEC3D, POP5, CAMK1, USP13, LRCH3, TRAF5, RNF213, ORMDL2, ZCCHC4, SLC16A10

Gene set: PMC9669064-Table 3.xlsx-GSE66360 down-Gene Symbol
Study: PMC9669064, GSE66360
